Organism: Homo sapiens
Source: miEAA, miRTarBase mature

microRNAs (28):
hsa-miR-125a-3p hsa-miR-128-3p hsa-miR-181d-3p hsa-miR-200c-5p hsa-miR-3065-3p hsa-miR-3116 hsa-miR-329-3p hsa-miR-342-3p hsa-miR-3619-3p hsa-miR-362-3p hsa-miR-3690 hsa-miR-3713 hsa-miR-377-3p hsa-miR-378a-5p hsa-miR-3934-5p hsa-miR-4666a-5p hsa-miR-4776-5p hsa-miR-550a-3p hsa-miR-574-3p hsa-miR-600 hsa-miR-634 hsa-miR-640 hsa-miR-6790-3p hsa-miR-6821-3p hsa-miR-6878-3p
hsa-miR-7112-5p hsa-miR-764 hsa-miR-8485

microRNA set: C2orf72
